# primary ciliary dyskinesia 5

Organism: Xenopus tropicalis
Source: Alliance of Genome Resources disease annotations
Evidence codes: IEA electronic annotation

A primary ciliary dyskinesia that is characterized by autosomal recessive inheritance with early onset of a progressive decline in lung function and has material basis in homozygous mutation in the HYDIN gene on chromosome 16q22.

Associated genes (1):
- hydin (HYDIN, axonemal central pair apparatus protein): implicated via orthology, IEA based on HYDIN (Hsa)

Identifier: DOID:0110617
Synonyms: CILD5; HYDIN-RELATED DISORDER; HYDIN-RELATED DISORDERS; primary ciliary dyskinesia 5 without situs inversus
Parent terms: is a primary ciliary dyskinesia
